# magnocellular superficial hypothalamic nucleus

Organism: Mus musculus
Source: Enrichr library Allen Brain Atlas
Set type: genes expressed above or below the brain average in a brain structure
Resource: http://www.brain-map.org/

Up-regulated or higher (301):
Spon2, Shd, Rhcg, Slc25a43, Icam4, Myl6b, Scara5, Pdia2, Col9a2, Cldnd2, Arhgap36, Luc7l, Vmo1, Iapp, Zbp1, Bpi, Cnot10, Nudt1, Vash2, Fezf1, Fzd6, Ddx39b, Jag1, Pgap1, Bpifa2,
Tacc3, Cdh3, Rfx4, Lypd3, Sardh, Dusp19, Dpt, Ascl1, Lap3, Nadsyn1, Brd3, Tmem168, Pitx2, C6ORF211, Adh7, Fbxl4, Abca9, Ttll3, Tcerg1l, Eng, Pigf, Hcrt, Pdcd11, Aplf, Trh,
Nemp1, Fcrl5, Alg2, Mylk, Bpgm, Fabp5, Rasl12, Eaf2, Gsta3, Fcgrt, Med31, C6ORF15, Tmem100, Cwc15, Nat1, Ldoc1, N4bp2l1, Amhr2, Cyp20a1, Nek5, Art4, Zcrb1, Pglyrp1, Pla2g10, Hmgcs2,
Alox5ap, Otud7b, Gtsf1, Nucb2, Dppa4, Wee2, Reep6, Xirp2, Smurf1, Ccnb3, Leng1, Slpi, Rbbp6, Lmbr1l, Lgals2, Vwa1, Mpg, Gpn3, Dcxr, Nphp1, Gpx3, Shisa4, Adra2a, Asf1a, Tmprss3,
Nup37, Smpd2, Tmub1, Magea10, Elf2, Nek2, Alppl2, Cabyr, Irf6, Dcaf17, Mcm4, Atp12a, C19ORF47, Rhebl1, Rab7b, Lrrc42, Armcx3, Slc16a10, Pik3c2a, Syt8, Cckar, P2rx1, Galk1, Or1q1, Actbl2,
Tnfrsf17, Rnf144b, Otx1, Hsdl1, Slc24a1, Uckl1, Baiap2l1, Tlr6, Btn2a2, Tmc2, Mpv17l2, Cmtm8, Agmat, Rcbtb2, Mmp2, Tgfb1i1, Cldn8, Slc6a18, Chst3, Krt14, Tfap2e, Crp, Nenf, Sft2d2, Slc13a3,
Exoc6, Marchf1, Syt15, Adrb2, Gpr107, Ankrd49, Or10v1, Lck, Tent5a, Cbx5, Fcgr2b, Cldn6, Cd8b1, Polr3d, Chsy1, Sncaip, Ighmbp2, Magt1, Cd5, Pmch, Arl6, Arhgap45, Frem1, Fbxl21, Itpripl1,
Ung, Gin1, C10ORF10, Cdca3, Lmo1, Cdc42ep2, Cdh23, Hlcs, Styxl1, Pard6g, Gast, Kcnj16, Parp3, Rwdd2b, Chodl, Hsd17b2, D2hgdh, Amacr, Ufsp1, Hhipl1, Dpm3, Jarid2, Rnase10, Ints9, Rnase13,
Il4, Gpr33, Fbln1, Ifrd2, Enox2, Pnpla2, Ccdc93, Ube2t, Frg1, Bhlha15, Gtf2a2, Adm, Cd200r1, Naalad2, Dnajc24, Pip, F2rl1, Hsd3b2, Cmtm7, Tbx2, Msr1, Mfng, Slc25a32, Aspn, Muc13,
Icos, Them5, Chad, Crip1, Aqp7, Rbmx2, Guf1, Cldn4, Cdt1, Macrod1, Slc10a2, Dcaf10, P2ry10, Galr1, Cd74, Mtfr1, Rpap2, Slc7a11, Gabrp, Ccnb1, Cripto, Plpp2, Bdkrb1, KIAA0355, Spats1,
Pafah2, Lrat, Dhrs7c, Det1, Krt34, Arf6, Vps50, C11ORF52, Arpc1b, Glyat, Cgn, Wfdc5, Bfsp2, Eml6, Serp1, Grn, Retreg1, Wbp4, Abca13, Gba1, Csrp1, Cd320, Pan3, Igf2, DYNLT1,
Tasp1, Trhr, Gcgr, Otoa, Zscan12, Topbp1, Qpct, Mos, Insl5, Stat5b, Gfap, Sema4d, Tes, Tnrc6a, Rbbp9, Sass6, Spag11b, Dpagt1, Akt1s1, Lair1, Accs, Rnf151, Clca2, Peg10, Stab1,
Slc15a2

Down-regulated or lower (300):
1700024G13Rik, Aard, Aass, Abcb4, Abcg8, Abl1, Acbd4, Acp1, Adnp, Adrm1, Prg3, Aknad1, Akr7a5, Ankrd34a, Ankrd34c, Ankrd9, Dao, Ap3b1, Apobr, Arhgef6, Armc10, Atf6, Atg12, Atg16l1, Atxn7l1,
Avl9, B3galt1, Bin3, BOD1L1, Brd9, Bysl, C11ORF63, C20ORF196, C9ORF116, Catsper1, Cbx6, Ccdc138, Ccdc18, Ccdc97, Ccng2, Ccnj, Cd207, Cd34, Cd72, Cel, Cggbp1, Chm, Chst10, Chst14, Cimap1a,
Clcn1, Clybl, CMTM2, Cnst, Cntn4, Cog5, Col27a1, Col5a3, Cspp1, Cstf1, Cxcr4, Cyb5r4, Dars1, Dcaf11, Dcdc5, Ddx19a, Ddx47, Ddx49, Dennd3, Dguok, Dhx35, Dip2c, Dnajc9, Dnase1l1, Dnttip2,
Dph3, Drc10, Dtnbp1, Dusp4, Ebf1, Egr2, Ehmt1, Etfb, Exoc4, Exoc5, Fam185a, Fbxl17, Fbxo27, Fermt2, Fibcd1, Fmo4, Foxf2, Fsip2, Fzd2, Gabpa, Garin5a, Gas2l1, Gas2l3, Gatad1, Gfod1,
Golph3, Gon4l, Grb14, Greb1l, Grik4, Grip1, Grm6, Gspt1, Gtsf1l, Hao2, Helz, Hipk3, Hsd17b7, Htatsf1, Hus1, Ift46, Igf2r, Ing3, Ints11, Ints5, Iqcf5, Itch, Katnal2, Katnb1, Kcp,
Khsrp, KIAA0101, KIAA1377, Kif21b, Kif5c, Krt84, Ksr1, Laptm4b, Lemd3, LOC102288414, Lonp1, Lrrfip1, Ltc4s, Ly6g5c, Map3k8, Marchf11, Mbd2, Med21, Metap1, Mfsd12, Mgat5b, Mlf1, Mob3a, Mrgprg, Mrpl17,
Mrpl40, Mrps25, Msh3, Mthfd1, Mtmr3, Mxd1, Myh9, Myl1, Mylpf, Myo9b, Myof, Naa50, Naf1, Nalf1, Ncbp2, Nkpd1, Nmnat1, Nop58, Notch4, Nprl3, Npvf, Nr1h4, Nsd3, Ntaq1, Nus1,
Ogg1, Osbpl1a, Otog, Pabpc5, Pak1ip1, Parp1, Pcgf3, Pdap1, Pdcd6, Pds5a, Pex11a, Pex11b, Pex26, Pfdn4, Pias3, Pigm, Pik3c3, Pik3cb, Pjvk, Plac8l1, Pno1, Polh, Rpa2, Polr2a, Ppp1r2,
Ppp1r3a, Prkx, Prpf38b, Prpsap1, Psma5, Psmd12, Psmd5, Ptger3, Pus7l, Rad18, Ralgapb, Rbbp4, Rbbp5, Rfxank, Rhobtb2, Rnf217, Rnf222, Rpp40, Rrp15, Rtn4ip1, Scarb1, Scn10a, Selenoi, Serac1, Serinc4,
Setdb1, Setx, Sgo2a, Shroom2, Sirt4, Slc25a44, Slc26a5, Slc35d1, Slc35e3, Slc37a3, Slc38a12, Smad1, Smc6, Smtnl2, Snn, Snrnp200, Snrnp48, Snrpd3, Snx19, Sowahb, Sox5, Spen, Spsb1, Srm, Ss18,
Suds3, Suox, Synj2bp, Taf11, Taf1b, Tapt1, Tbc1d7, Tbl1x, Tesk1, Tet2, Tlk2, Tm2d2, Tmem127, Tmem135, Tmem150c, Tmem44, Tmem67, Tollip, Tor2a, Trim23, Trmt112, Trub1, Tspyl5, Ttll8, Tubgcp4,
Twist2, Tymp, Tysnd1, Ube2l6, Ube2u, Ube3b, Umodl1, Urm1, Usp36, Usp43, Utp3, Vit, Vma12, Vps25, Vps36, Wiz, Zc3h12a, Zcchc17, Zdhhc21, Zfp2, Zfp277, Zfp3, Zfp652, Zfp667, ZNF519
